Organism: Homo sapiens
Source: Gene Ontology annotations
Aspect: biological process
Evidence codes: IDA direct assay

Genes annotated directly (1):
- CAPN3 (calpain 3): involved in, IDA PMID:12482600

GO term: calcium-dependent self proteolysis
The calcium-dependent hydrolysis of proteins into smaller polypeptides and/or amino acids by cleavage of their own peptide bonds.
Identifier: GO:1990092
Parent terms: is a self proteolysis
